Phenotype: detection of muscle stretch
Species: Danio rerio
Database: ZFIN single-gene phenotypes, by affected structure or process
Description: The series of events by which a muscle stretch stimulus is received by a cell and converted into a molecular signal.
Identifier: GO:0035995
Parent terms: is a response to muscle stretch; is a detection of mechanical stimulus
Aspect: biological process

Genes whose perturbation gives this phenotype (1):
- orai1b (ORAI calcium release-activated calcium modulator 1b): (process quality) WT + MO2-orai1b ZDB-PUB-120207-7
